Organism: Homo sapiens
Source: Harmonizome dataset CTD Gene-Chemical Interactions
Set type: chemical
Association: gene-chemical associations by manual literature curation
Measurement: association by literature curation

Genes (16):
- CCL20 (C-C motif chemokine ligand 20)
- CXCL1 (C-X-C motif chemokine ligand 1)
- CXCL8 (C-X-C motif chemokine ligand 8)
- DDIT3 (DNA damage inducible transcript 3)
- GAST (gastrin)
- IKBKB (inhibitor of nuclear factor kappa B kinase subunit beta)
- IL1B (interleukin 1 beta)
- IRAK1 (interleukin 1 receptor associated kinase 1)
- IRAK4 (interleukin 1 receptor associated kinase 4)
- LEP (leptin)
- MAL (mal, T cell differentiation protein (MAL blood group))
- MYD88 (MYD88 innate immune signal transduction adaptor)
- NFKBIA (NFKB inhibitor alpha)
- TLR2 (toll like receptor 2)
- TNF (tumor necrosis factor)
- TRAF6 (TNF receptor associated factor 6)

Set: lipopolysaccharide, Helicobacter pylori
Link: http://ctdbase.org/detail.go?type=chem&acc=C442865
